# UCAGUUC

Organism: Rattus norvegicus
Source: miEAA, miRBase Seed family mature

microRNAs (1):
- rno-miR-217-3p
